Organism: Homo sapiens
Source: miEAA, NPInter mature

microRNAs (25):
- hsa-miR-1256
- hsa-miR-363-3p
- hsa-miR-1179
- hsa-miR-1293
- hsa-miR-1224-3p
- hsa-miR-32-3p
- hsa-miR-510-5p
- hsa-miR-93-3p
- hsa-miR-1909-3p
- hsa-miR-367-3p
- hsa-miR-2117
- hsa-miR-19a-3p
- hsa-miR-137-3p
- hsa-miR-33a-3p
- hsa-miR-1262
- hsa-miR-491-3p
- hsa-miR-25-3p
- hsa-miR-92a-1-5p
- hsa-miR-4277
- hsa-miR-4302
- hsa-miR-33b-3p
- hsa-miR-92b-3p
- hsa-miR-3168
- hsa-miR-3144-3p
- hsa-miR-149-3p

microRNA set: CEND1
